Organism: Candida albicans SC5314
Source: Gene Ontology annotations
Aspect: cellular component
Evidence codes: IBA biological aspect of ancestor; IEA electronic annotation; IGI genetic interaction; IPI physical interaction

Genes annotated directly (5):
- RSC8: part of, IEA; IBA
- RSC9: part of, IEA; IBA
- SNF2 (SWI/SNF catalytic subunit): part of, IPI with CGD:CAL0000671 PMID:16647065
- SNF6: part of, IPI with CGD:CAL0000176922, CGD:CAL0000188874 PMID:29152582
- SWI1 (Swi1p): part of, IGI with SGD:S000005937 PMID:16647065; IBA

Genes annotated directly: part of, IBA (4):
- CAALFM_C204620WA (uncharacterized protein)
- TAF14 (TATA-binding protein-associated factor)
- ARP4 (Arp4p)
- ARP9 (Arp9p)

GO term: SWI/SNF complex
A SWI/SNF-type complex that contains 8 to 14 proteins, including both conserved (core) and nonconserved components; contains the ATPase product of the yeast SNF2 or mammalian SMARCA4/BAF190A/BRG1 gene, or an ortholog thereof.
Identifier: GO:0016514
Synonyms: SWI-SNF complex
Parent terms: is a SWI/SNF superfamily-type complex
